GO term: regulation of myosin II filament assembly
Species: Drosophila melanogaster
Database: Gene Ontology annotations
Description: Any process that modulates the frequency, rate or extent of the formation of a bipolar filament composed of myosin II molecules.
Identifier: GO:0043520
Parent terms: is a regulation of protein-containing complex assembly; is a regulation of myosin II filament organization
Regulates: regulates myosin II filament assembly
Aspect: biological process
Evidence codes: IDA direct assay

Genes annotated directly (1):
- Mhc (Myosin heavy chain): involved in, IDA PMID:28973424
